Organism: Mus musculus
Source: Enrichr library Allen Brain Atlas
Set type: genes expressed above or below the brain average in a brain structure
Resource: http://www.brain-map.org/

Up-regulated or higher (301):
Cavin4, ZNF395, Cachd1, Tlr9, Hmx3, Batf3, Gtsf1l, Cbln4, Chrna4, SLCO1B3, Or51b6, Slc17a6, Ncapg, Dcstamp, Spats2l, Sema3f, Vangl1, Plekhg1, Or52i2, Slc10a1, Klrd1, Gkap1, Slitrk6, Nenf, Vgll1,
Ntn1, Taf7l, Arhgap6, Tecta, Calb2, Isg20, Crebzf, Tonsl, Mex3d, Tmem132c, Slc22a16, Kntc1, Slc45a1, Kremen2, Scx, Carmil3, Tlr3, Lix1, Apba1, Rpgr, Xylt2, Lat, Srpx, Il9r, Bud23,
Surf6, Arhgap29, Capza1, Nell1, Slc18a2, Slc25a41, F2r, Srpk3, Pou4f3, En1, Dppa5a, B3galt4, Lss, Ntsr1, Zyg11a, Ube3d, Ywhaq, C4ORF47, Tbc1d10b, Opalin, Pigl, Plcxd2, Il12a, Poc1b, Lsamp,
Tfr2, Klk10, Foxa1, Trnt1, Il33, Ghsr, Sv2c, Tubgcp3, Adam30, Gk, Slc6a11, Qrsl1, C1ql2, Ghdc, Lrrc24, Rgr, Plekhh1, Cabyr, Adcyap1, Iqck, Dnpep, Nedd9, Ovca2, Lcn8, Asb14,
Bpifb3, Tspan2, Ntng1, Ltbp1, Gfra4, Mog, Micall2, Th, Nova1, Ly6d, Oprk1, Cubn, Dnajc3, Ugt1a1, Vwce, Scg2, Cmbl, Unc5b, Alk, Nbas, Pcdh11x, Tnfrsf8, Tsks, Mageh1, Dlk1,
Dnhd1, Tmprss3, Tnnt1, Pth1r, Drd2, Ces5a, Clec4a2, Ebf3, Slc6a3, Vash2, Ptger2, Clgn, Gjc3, Rhcg, Poldip3, Twist2, Fkbp10, Map2k6, Slc45a2, Tcf7l2, Mobp, REG1B, Cftr, Dnaaf19, Ddc,
Eml2, Lca5l, Vwde, Olig1, Icam4, Acmsd, Abra, Kcns3, Ate1, Itgae, Iqcj, Drc11, Ttll10, ZNF43, Fhip1a, Cfap251, Pglyrp1, Nudt7, Fam76b, Shd, Bnc2, Fam3b, Arl2, ZNF773, Lyzl4,
Postn, Vwc2l, Tacc3, Letm2, Isl2, Clrn1, Fgf16, Ripply2, Tektl1, Ctps1, Il6ra, Aldh1a1, Crebl2, Pycr2, Mgst2, C4ORF51, Aspa, Recql, Ribc1, Tdp1, Prpf40b, UGT1A4, Vamp2, Chrnb3, Fam161a,
Slc22a2, Ret, Syt9, Glul, Tekt4, Glra3, Pla2g1b, CYP2F1, Chaf1a, Krt8, Qdpr, Spo11, KIAA1804, Clptm1l, Ergic2, Capn13, Pax5, Trit1, Krt16, Il13ra1, Slc12a2, Amn, Rnase12, Csrp1, Gatm,
Snapc5, Slc10a4, Ppp3r2, Pbx3, Mboat1, Cntnap4, Invs, Cldn11, Slc4a9, Trp53, Gucy2c, Has2, Naa50, Prmt2, Adgrv1, Abca1, Epha1, Igsf10, Fam184a, Pla2r1, Il5, Pdcd1, Tacr3, Hgsnat, Pcdhb3,
Plb1, Sgms1, Or4k1, Grb10, C9ORF152, Nup155, Gpr146, Pitx2, Tph1, Agpat4, Rln3, Gch1, Nsun4, Rimklb, Sdc2, Gpr82, Iscu, Ppm1n, Spsb2, C8ORF76, Plekha8, Dipk1c, Aldh1l1, Senp8, Npas1,
Ydjc, Chrna1, Mefv, Col11a1, C1ORF158, Bnip2, Zfp14, Slc6a16, Rps8, Adgrf5, Tubb4a, Klhl1, Lrrc3b, Pms1, Rnf13, Pla2g4a, Cgn, Chst3, Lrch1, Magohb, Mrgprd, Scgb3a1, Kcnd3, Ankrd24, Grin3a,
Mex3c

Down-regulated or lower (300):
Abcb7, Abhd2, Actn4, Adam29, ADH1C, Adora2b, Adra2a, Akr1b10, Amigo3, Amz1, Ankdd1b, Ankle1, Anxa2, Arl15, Aste1, Asxl3, Atl2, B3gnt2, Bag4, Barhl1, Baz1a, Bcl2a1a, Bola1, Brms1, Brpf3,
Bsnd, Btg3, C11ORF85, C11ORF86, C15ORF43, C16ORF46, C17ORF67, C1ORF228, C1ORF64, C1qtnf3, C20ORF173, C2ORF69, C2ORF81, C5ORF45, Cacng1, Calr3, Caps2, Capza3, Casp8, Ccdc121, Ccdc39, Cct6b, Cd22, Cd38, Cd3d,
Cd79b, Cd84, Cdca2, Cep192, Cfi, Cflar, Chst9, Clec16a, Cnot8, Cryba1, Crygs, CXORF66, Cyb5rl, Cyp24a1, Cyp26b1, Dapp1, Dars2, Dennd4c, Dhx40, Dlx2, Dmp1, Dnase1l1, Dpp3, Dpt, Dpyd,
Dtna, Dusp18, Eepd1, Elmo3, Eomes, Epgn, Ephx1, Espnl, Eya2, Fam107a, Fasl, Fbxw9, Fkbp7, Foxi3, Foxs1, Fpgt, Frem2, Fsip1, G2e3, Gabpb2, Gabra2, Galnt4, Galnt7, Gata4, Gbp4,
Gbp7, Gcnt2, Gdf9, Glis3, Glod5, Gm2a, Gmppb, Gna13, Gpam, Gpx7, Grap, Grpel2, Grxcr2, Guca1a, Gucy2d, Hand1, Has1, Hdac10, Hebp2, Hfm1, Hgs, Hoxc13, Hoxd4, Hpx, Hscb,
Hsd11b2, Hsf2, Hspb2, Htr5a, Hyls1, Id2, Ifi204, Igsf6, Il10ra, Il21r, Islr2, Itga8, Kcne5, Kcnmb1, Kdm5c, Kel, Kera, KIAA0101, KIF4A, Klhdc8b, Klhl8, Krt75, Laptm4b, Layn, Leo1,
Lhfpl1, Lhx6, Limk1, Lipc, Ltbp2, Ly96, Mapk15, Mapk4, Mapkapk3, Mcm6, Mctp1, Mdk, Mfrp, Mill2, Miox, Mmp8, Morn5, Mpp4, Mpp7, Mrps18c, Msn, Mucl3, Myorg, Nagk, Nanog,
Ndp, Nemp2, Neu2, Nfam1, Nipa2, Tec, Nras, Nubp2, Nup153, Or13a1, Or13j1, Or1m1, Or5i1, Osbpl1a, Osr1, Padi4, Pag1, Pcdhga1, Pcdhgb7, Pcif1, Pcsk5, Pdia2, Pdlim4, Pds5b, Pear1,
Pfn4, Pgap3, Plscr4, Pnrc2, Poli, Polq, Polr2e, Polr2g, Ppef1, Ppil6, Ppwd1, Prdx6, Prex2, Prg2, Prlhr, Prpf3, Prss22, Prss38, Psmd12, Psmd8, Pspn, Pygm, Rab8b, Rbmx, Rbp1,
Rfc5, Rgmb, Rhpn1, Rnf38, Rnf41, Robo4, Rspo2, Rtn4ip1, Rufy4, Runx3, S100a13, S100a4, Sall3, Scamp4, Cd36, Scnn1b, Sec31b, Seh1l, Sema3a, Senp1, Sephs2, Serinc4, Serp1, Serpinb7, Sfrp1,
Slc12a4, Slc24a1, Slc30a4, Nat2, Slc5a7, Slc67a2, Slco1c1, Slco4c1, Smad3, Smo, Smpx, Snta1, Socs3, Spata21, Spef2, Stard13, Stra6, Stx19, Suox, Sycp3, Tada2a, Tagln2, Tas2r146-ps1, Tbx10, Tbx15,
Tfap2b, Tigd4, Tm2d2, Tm9sf1, Tmem178, Tmem52, Tnfaip8, Tnfrsf11b, Tnfsf8, Tnrc18, Tomm40, Tor1a, Tor3a, Trdn, Trib1, Trmt9b, Trpv2, Ttr, Txlng, Uba1, Ube2g2, Usp53, Zdhhc13, ZNF184, ZNF282

Gene list: prerubral area
